Organism: Mus musculus
Source: miEAA, NPInter mature

microRNAs (1):
mmu-miR-665-3p

microRNA set: NONMMUG026473
